Gene list: GOBP_CHROMOSOME_SEGREGATION
Species: Homo sapiens
Database: MSigDB 2026.2.Hs, GO biological process
Description: chromosome segregation
Exact source: GO:0007059

Members (418):
AAAS, ABRAXAS1, ABRAXAS2, ACTB, ACTL6A, ACTL6B, AKAP8, AKAP8L, ANAPC1, ANAPC11, ANAPC15, ANAPC2, ANAPC4, ANAPC5, ANAPC7, ANKRD31, ANKRD53, APC, ARHGEF10, ARID1A, ARID1B, ARID2, ARL8A, ARL8B, ATM,
AURKB, AURKC, BAG6, BAZ1B, BCCIP, BCL7A, BCL7B, BCL7C, BECN1, BEX4, BIRC5, BOD1, BRCA1, BRD7, BUB1, BUB1B, BUB3, C14orf39, C1orf146, C9orf78, CCDC61, CCDC66, CCDC69, CCDC86, CCNB1,
CCNB1IP1, CCSAP, CDC16, CDC20, CDC23, CDC27, CDC42, CDC6, CDCA2, CDCA8, CDK1, CDK5RAP2, CDT1, CENATAC, CENPA, CENPC, CENPE, CENPF, CENPH, CENPI, CENPK, CENPL, CENPM, CENPN, CENPO,
CENPP, CENPQ, CENPS, CENPT, CENPU, CENPW, CENPX, CEP192, CEP57, CEP57L1, CEP63, CEP97, CFAP100, CHAMP1, CHEK2, CHFR, CHMP1A, CHMP1B, CHMP2A, CHMP2B, CHMP3, CHMP4A, CHMP4B, CHMP4BP1, CHMP4C,
CHMP5, CHMP6, CHMP7, CIAO2B, CKAP5, CLASP1, CLASP2, CLTA, CLTB, CLTC, CPAP, CSNK1D, CSNK2A1, CSNK2A2, CUL3, DCAF13, DCTN2, DDB1, DDX3X, DIS3L2, DLGAP5, DMC1, DPF1, DPF2, DPF3,
DRG1, DSN1, DUSP1, DYNC1H1, DYNC1I1, DYNC1I2, DYNC1LI1, DYNLL1, DYNLL2, DYNLRB1, DYNLRB2, DYNLT1, DYNLT3, ECT2, EML3, EML4, ENSG00000266560, ERCC2, ESPL1, FANCD2, FBXO47, FBXO5, FIRRM, FLNA, FMN2,
GEM, GEN1, GOLGA2, GPSM2, GTF2B, H3-3A, H3-3B, H3-5, H3-7, H3Y1, H3Y2, HASPIN, HAUS1, HAUS2, HAUS3, HAUS4, HAUS5, HAUS6, HAUS7, HAUS8, HDAC3, HECW2, HJURP, HNRNPU, HORMAD1,
HORMAD2, HSPA1A, HSPA1B, IHO1, IK, INCENP, INO80, ITGB3BP, KANSL1, KANSL3, KASH5, KAT2B, KAT5, KATNB1, KIF11, KIF14, KIF15, KIF18A, KIF18B, KIF22, KIF23, KIF25, KIF2A, KIF2B, KIF2C,
KIF3B, KIF4A, KIF4B, KIFC1, KLHDC8B, KLHL22, KMT5A, KNL1, KNSTRN, KNTC1, KPNB1, LATS1, LCMT1, LSM14A, LZTS2, M1AP, MAD1L1, MAD2L1, MAD2L1BP, MAD2L2, MAGEA5P, MAJIN, MAP10, MAP1S, MAP3K20,
MAP9, MAPK15, MAPRE1, MAPRE2, MAPRE3, MEI4, MEIKIN, MEIOB, MEIOC, MIS12, MISP, MKI67, MND1, MOS, MSH5, MTCL1, MTCL2, MZT1, NAA60, NAT9, NCAPD2, NCAPD3, NCAPG, NCAPG2, NCAPH,
NCAPH2, NCOR1, NDC80, NDE1, NDEL1, NEK2, NEK6, NEK7, NIPBL, NSL1, NSMCE2, NTMT1, NUDC, NUF2, NUMA1, NUP62, NUSAP1, P3H4, PBRM1, PHF10, PHF13, PIBF1, PINX1, PLK1, PLSCR1,
PMF1, PPP1CC, PPP1R7, PPP2R1A, PPP2R1B, PPP2R2A, PPP2R2D, PRAP1, PRC1, PRDM9, PRICKLE1, PRP4K, PSMC3IP, PSRC1, PTEN, PTTG1, PTTG2, PTTG3P, PUM1, PUM2, RAB11A, RAB24, RACGAP1, RAD18, RAD21,
RAN, RANGRF, RB1, RCC1, RCC2, RECQL5, REDIC1, RGS14, RHOA, RIOK2, RIOK3, RIPOR2, RMDN1, RMI2, RNF212, RNF212B, RNF4, RPS3, RRS1, SAC3D1, SACK1D, SASS6, SEH1L, SENP6, SETDB2,
SGO1, SGO2, SHOC1, SIRT1, SIRT2, SIRT7, SKA1, SKA2, SKA3, SKP1, SMARCA2, SMARCA4, SMARCA5, SMARCAD1, SMARCB1, SMARCC1, SMARCC2, SMARCD1, SMARCD2, SMARCD3, SMARCE1, SMC1A, SMC2, SMC3, SMC4,
SMC5, SMC6, SPAG5, SPATA22, SPC24, SPC25, SPDL1, SPICE1, SPIDR, SRPK1, STAG1, STAG2, STAG3, STARD9, STIL, SUN1, SYCE1, SYCE1L, SYCE2, SYCE3, SYCP1, SYCP2, SYCP3, TACC3, TENT4A,
TERB1, TERB2, TEX11, TEX12, TEX14, TEX15, TLK1, TLK2, TNKS, TOP1, TOP2A, TOP2B, TOP3A, TPR, TPX2, TRAPPC12, TRIP13, TTK, TTL, TTN, TUBB8, TUBG1, TUBG2, TUBGCP2, TUBGCP3,
TUBGCP4, TUBGCP5, TUBGCP6, UBE2C, UHRF1, USP44, UVRAG, VPS4A, VPS4B, WAPL, WASHC5, WRAP73, XRCC3, ZCWPW1, ZNF207, ZW10, ZWILCH, ZWINT
